# low-affinity D-glucose:sodium symporter activity

Organism: Rattus norvegicus
Source: Gene Ontology annotations
Aspect: molecular function
Evidence codes: IEA electronic annotation; ISO sequence orthology

Enables the transfer of a solute or solutes from one side of a membrane to the other according to the reaction: D-glucose(out) + Na+(out) = D-glucose(in) + Na+(in). In low-affinity transport the transporter is able to bind the solute only if it is present at very high concentrations.

Genes annotated directly (2):
- Slc5a4 (solute carrier family 5 member 4): enables, ISO
- Slc5a4b (solute carrier family 5 (neutral amino acid transporters, system A), member 4b): enables, IEA

Identifier: GO:0005362
Synonyms: low-affinity glucose:sodium symporter activity
Parent terms: is a D-glucose:sodium symporter activity
